protein prenylation
Candida dubliniensis CD36, Gene Ontology annotations

The covalent attachment of a prenyl group to a protein; geranyl, farnesyl, or geranylgeranyl groups may be added.

Identifier: GO:0018342
Synonyms: protein amino acid prenylation
Parent terms: is a protein modification process; is a prenylation
Aspect: biological process
Evidence codes: IEA electronic annotation

Genes annotated directly (2):
- BET4 (Rab geranylgeranyltransferase): acts upstream of or within, IEA
- RAM2 (bifunctional protein farnesyltransferase/protein geranylgeranyltransferase): acts upstream of or within, IEA
